# GO0001816 cytokine production

Organism: Homo sapiens
Source: miEAA, miRWalk GO mature

microRNAs (24):
hsa-miR-193b-3p hsa-let-7a-5p hsa-miR-10b-5p hsa-miR-760 hsa-miR-155-5p hsa-miR-744-5p hsa-miR-125b-5p hsa-miR-1-3p hsa-miR-335-5p hsa-miR-122-5p hsa-miR-196a-5p hsa-miR-98-5p hsa-miR-31-5p hsa-miR-192-5p hsa-miR-30a-5p hsa-miR-138-5p hsa-miR-20b-5p hsa-mir-31 hsa-miR-369-5p hsa-miR-148b-3p hsa-miR-184 hsa-miR-92b-3p hsa-miR-26b-5p hsa-miR-215-5p
